Organism: Danio rerio
Source: Gene Ontology annotations
Aspect: biological process
Evidence codes: IBA biological aspect of ancestor; IEA electronic annotation

Genes annotated directly (2):
- eprs1 (glutamyl-prolyl-tRNA synthetase 1): involved in, IEA
- ears2: involved in, IEA; IBA

GO term: glutamyl-tRNA aminoacylation
The process of coupling glutamate to glutamyl-tRNA, catalyzed by glutamyl-tRNA synthetase. The glutamyl-tRNA synthetase is a class-I synthetase. The activated amino acid is transferred to the 2'-OH group of a glutamic acid-accetping tRNA. The 2'-O-aminoacyl-tRNA will ultimately migrate to the 3' position via transesterification.
Identifier: GO:0006424
Parent terms: is a tRNA aminoacylation for protein translation
